regulation of endocannabinoid signaling pathway (GO:2000124)
Mus musculus, miEAA, GO Annotations indirect mature

microRNAs (13):
- mmu-miR-129-5p
- mmu-miR-148a-3p
- mmu-miR-758-3p
- mmu-miR-15a-5p
- mmu-miR-541-5p
- mmu-miR-340-5p
- mmu-miR-146b-5p
- mmu-miR-148b-3p
- mmu-miR-152-3p
- mmu-miR-136-5p
- mmu-miR-146a-5p
- mmu-miR-301b-3p
- mmu-miR-17-5p
